Gene set: PMC6279860 F1
Species: Homo sapiens
Database: Enrichr library PFOCR Pathways 2023
Study: PMC6279860
Set type: genes read from a pathway figure of a published paper
Resource: https://pfocr.wikipathways.org/

Genes (22):
- APC (APC regulator of Wnt signaling pathway)
- CD28 (CD28 molecule)
- CD80 (CD80 molecule)
- CD86 (CD86 molecule)
- CTLA4 (cytotoxic T-lymphocyte associated protein 4)
- EGF (epidermal growth factor)
- EGFR (epidermal growth factor receptor)
- GRB2 (growth factor receptor bound protein 2)
- MTOR (mechanistic target of rapamycin kinase)
- PTEN (phosphatase and tensin homolog)
- RHEB (Ras homolog, mTORC1 binding)
- SRC (SRC proto-oncogene, non-receptor tyrosine kinase)
- STAT3 (signal transducer and activator of transcription 3)
- TGFA (transforming growth factor alpha)
- TRAF1 (TNF receptor associated factor 1)
- TRAF2 (TNF receptor associated factor 2)
- TRAF3 (TNF receptor associated factor 3)
- TRAF5 (TNF receptor associated factor 5)
- TSC1 (TSC complex subunit 1)
- TSC2 (TSC complex subunit 2)
- VEGFB (vascular endothelial growth factor B)
- VEGFC (vascular endothelial growth factor C)
